# Hiatt-Neu-Cooper neurodevelopmental syndrome

Organism: Homo sapiens
Source: GenCC gene-disease validity submissions

Genes (1):
- RALA (RAS like proto-oncogene A): strong (autosomal dominant, Labcorp Genetics (formerly Invitae)) PMID:30500825 PMID:30761613; strong (autosomal dominant, G2P) PMID:30500825; strong (autosomal dominant, PanelApp Australia) PMID:30500825

Identifier: MONDO:0859142
